Set: Lipodermatosclerosis
Species: Homo sapiens
Database: Enrichr library Rare Diseases AutoRIF ARCHS4 Predictions
Set type: genes associated with a disease
Resource: https://amp.pharm.mssm.edu/geneshot/

Genes (200):
A1CF, A2M, ABCB11, ABCB4, ABCC2, ABCG5, ABCG8, ACOT12, ACOX2, ACSM5, ADH1A, ADH1B, ADH4, ADH6, AFM, AGT, AGXT, AHSG, AKR1C4, ALB, ALDH4A1, AMBP, ANG, ANGPTL3, AOX1,
APCS, APOA2, APOA5, APOB, APOC1, APOC2, APOC3, APOC4-APOC2, APOH, APOM, ARG1, ASGR1, ASGR2, ASL, ATRN, BAAT, BHMT2, C1R, C1RL, C1S, C2, C3, C3P1, C4A, C4B,
C4BPA, C4B_2, C5, C6, C8A, C8B, C9, CERS2, CES1, CFB, CFH, CFHR2, CFHR3, CFHR4, CFHR5, CFI, CP, CPB2, CYP27A1, CYP2C8, CYP2C9, CYP2D6, CYP2E1, CYP4A11, CYP8B1,
DPYS, ENG, EPAS1, EPHX1, F11, F12, F13B, F2, F5, F7, F9, FGA, FGB, FGG, FGL1, FMO3, FMO5, FNDC3B, FTCD, FURIN, G6PC1, GAA, GCKR, GJB1, GLUD1,
GLYCTK, GYS2, H6PD, HAO1, HAO2, HGD, HGFAC, HNF4A, HNMT, HP, HPD, HPN, HPR, HPX, HRG, HSD17B6, IL13RA1, INHBC, ITIH1, ITIH2, ITIH3, ITIH4, KNG1, LAMB2, LAMP1,
LRP1, MAT1A, MBL2, MGAT1, MLXIPL, MST1, MST1P2, MTND4P20, NAGLU, NID1, NR1H4, NR1I2, NUCB1, OAF, ORM1, ORM2, OTC, P4HB, PAH, PC, PCK2, PGLYRP2, PLG, PLGLB2, PLOD1,
PON1, POR, PROC, PRODH2, PXDC1, RP11-903H12.5, RP4-608O15.3, RP5-966M1.6, RRBP1, SAA4, SDF4, SDS, SEC16B, SELENOP, SEMA4G, SERPINA1, SERPINA11, SERPINA3, SERPINA4, SERPINA5, SERPINA7, SERPINC1, SERPIND1, SERPINF1, SERPINF2,
SERPING1, SLC12A4, SLC22A1, SLC22A7, SLC25A47, SLC2A2, SLC38A3, SLC39A14, SLC39A7, SLCO1B1, STEAP3, SURF4, TAT, TDO2, TF, TGFBR2, TMBIM1, TMPRSS6, TNS3, UGT1A4, UGT2B10, UGT2B4, UGT2B7, UROC1, VTN
